lateral line primordium
Danio rerio, FishEnrichr library Anatomy GeneRIF Predicted zscore

Set type: genes predicted for the term from their co-expression with genes already linked to it

Genes (39):
hnf1ba, greb1, dld, hapln1a, gli2b, hmcn2, msgn1, frem1b, srgap2, lama1, cdx4, gli1, net1, wnt5b, smo, selenon, hoxb1a, gpc4, alcamb, foxc1a, fbn3, cdh11, sulf1, pcdh18b, wls,
hey1, nrarpb, zbtb16a, myod1, lamb1a, nrarpa, pdgfra, ephb4a, crabp2b, gli2a, slc12a2, atf3, fgfr2, meox1
